TSSK3
Homo sapiens, Harmonizome dataset Pathway Commons Protein-Protein Interactions

testis-specific serine kinase 3. This gene encodes a kinase expressed exclusively in the testis that is thought to play a role in either germ cell differentiation or mature sperm function. [provided by RefSeq, Jul 2008] (NCBI Entrez Gene Database, 81629)

Link: http://www.ncbi.nlm.nih.gov/gene/81629
Set type: interacting protein
Association: protein-protein associations from low-throughput or high-throughput protein-protein interaction data
Measurement: association by data aggregation

Genes (8):
COXFA4L3, FUT9, GP2, HSP90AA1, HSP90AB1, OIP5, RBBP4, SMAD4
